regulation of lipid metabolic process
Mus musculus, miEAA, miRPathDB GO Biological process mature

microRNAs (8):
mmu-miR-125b-2-3p mmu-miR-151-3p mmu-miR-151-5p mmu-miR-1936 mmu-miR-206-3p mmu-miR-378b mmu-miR-463-3p mmu-miR-697
